hindgut diverticulum
Mus musculus, Alliance of Genome Resources curated wild-type expression

Identifier: EMAPA:16251
Parent terms: part of gut
Child terms with annotated genes: hindgut diverticulum mesenchyme (4); hindgut diverticulum endoderm (39); hindgut diverticulum epithelium (3); hindgut diverticulum vascular element (1); hindgut diverticulum postanal component (1); primitive hindgut (21)
Aspect: anatomical structure

Genes expressed here (86):
- Sox17 (SRY (sex determining region Y)-box 17): (TS13, immunohistochemistry) PMID:39726108; (TS13, RNA in situ) PMID:19896480
- Grik3 (glutamate receptor, ionotropic, kainate 3): (TS14, RNA in situ) PMID:22008794; (TS13, RNA in situ) PMID:22008794
- Gpx2 (glutathione peroxidase 2): (TS13, RNA in situ) PMID:18973680
- Clcn2 (chloride channel, voltage-sensitive 2): (TS13, RNA in situ) PMID:22008794; (TS12, RNA in situ) PMID:22008794
- Spred2 (sprouty-related EVH1 domain containing 2): (TS13, RNA in situ) PMID:20882678
- Foxa1 (forkhead box A1): (TS13, RNA in situ) PMID:8187630
- Defa-rs2 (defensin, alpha, related sequence 2): (TS13, RNA in situ) PMID:22008794; (TS12, RNA in situ) PMID:22008794
- Rhbdl3 (rhomboid like 3): (TS14, RNA in situ) PMID:11900977; (TS16, RNA in situ) PMID:11900977; 1 more
- Kitl (kit ligand): (TS13, RT-PCR) PMID:21998739
- Vil1 (villin 1): (TS14, immunohistochemistry) PMID:11984877
- Jun (Jun proto-oncogene, AP-1 transcription factor subunit): (TS14, RNA in situ) PMID:12798298; (TS13, RNA in situ) PMID:12798298
- Bhmt2 (betaine-homocysteine methyltransferase 2): (TS12, RNA in situ) PMID:22008794
- Foxa3 (forkhead box A3): (TS14, RNA in situ) PMID:8187630; (TS13, RNA in situ) PMID:8187630
- Cxcl12 (C-X-C motif chemokine ligand 12): (TS13, RNA in situ) PMID:10479460
- Plpp3 (phospholipid phosphatase 3): (TS14, knock-in reporter) PMID:19123136
- Bmp4 (bone morphogenetic protein 4): (TS13, RNA in situ) PMID:7579524
- Spink1 (serine peptidase inhibitor, Kazal type 1): (TS15, knock-in reporter) PMID:18386042
- T (brachyury, T-box transcription factor T): (TS13, immunohistochemistry) PMID:28322735
- Fgfr4 (fibroblast growth factor receptor 4): (TS14, RNA in situ) PMID:14517998
- Xlr5a (X-linked lymphocyte-regulated 5A): (TS13, RNA in situ) PMID:22008794
- Xlr4a (X-linked lymphocyte-regulated 4A): (TS13, RNA in situ) PMID:22008794
- Spint2 (serine protease inhibitor, Kunitz type 2): (TS13, knock-in reporter) PMID:19592578; (TS12, knock-in reporter) PMID:19592578
- Runx1 (runt related transcription factor 1): (TS14, knock-in reporter) PMID:23639725; (TS13, knock-in reporter) PMID:28322735
- Mixl1 (Mix paired-like homeobox): (TS13, immunohistochemistry) PMID:28322735
- Limk1 (LIM domain kinase 1): (TS13, RNA in situ) PMID:8541208; (TS12, RNA in situ) PMID:8541208
- Ptch1 (patched 1): (TS13, RNA in situ) PMID:9152005; (TS14, RNA in situ) PMID:8595881
- Hoxb7 (homeobox B7): (TS13, RNA in situ) PMID:1983116
- Smad3 (SMAD family member 3): (TS14, RNA in situ) PMID:10862745
- D230030E09Rik (Riken cDNA D230030E09 gene): (TS14, RNA in situ) PMID:20153842; (TS13, RNA in situ) PMID:20153842
- Smad2 (SMAD family member 2): (TS13, immunohistochemistry) PMID:12799085
- Shh (sonic hedgehog signaling molecule): (TS13, RNA in situ) PMID:12351178; (TS13, RNA in situ) PMID:7734393; 4 more
- Efhd2 (EF hand domain containing 2): (TS13, RNA in situ) PMID:18973680
- Hoxb13 (homeobox B13): (TS15, RNA in situ) PMID:8756292; (TS14, RNA in situ) PMID:8756292
- Vangl2 (VANGL planar cell polarity 2): (TS13, RNA in situ) PMID:11431695; (TS12, RNA in situ) PMID:11431695; 1 more
- C2cd4b (C2 calcium-dependent domain containing 4B): (TS13, RNA in situ) PMID:21362171
- Efna1 (ephrin A1): (TS13, RNA in situ) PMID:16466970
- St8sia6 (ST8 alpha-N-acetyl-neuraminide alpha-2,8-sialyltransferase 6): (TS12, RNA in situ) PMID:22008794; (TS13, RNA in situ) PMID:22008794; 1 more
- Apela (apelin receptor early endogenous ligand): (TS13, RNA in situ) PMID:20153842; (TS12, RNA in situ) PMID:20153842
- Trh (thyrotropin releasing hormone): (TS12, RNA in situ) PMID:17849455
- Pou5f1 (POU domain, class 5, transcription factor 1): (TS13, RNA in situ) PMID:22447323; (TS13, immunohistochemistry) PMID:28322735
- Pitx2 (paired-like homeodomain transcription factor 2): (TS17, RNA in situ) PMID:11493526
- Atp9a (ATPase, class II, type 9A): (TS12, RNA in situ) PMID:22008794; (TS13, RNA in situ) PMID:22008794
- Upk3a (uroplakin 3A): (TS12, RNA in situ) PMID:22008794
- Prox1 (prospero homeobox 1): (TS13, knock-in reporter) PMID:12351178; (TS14, knock-in reporter) PMID:12351178
- Nck2 (non-catalytic region of tyrosine kinase adaptor protein 2): (TS13, knock-in reporter) PMID:12808099
- Bmp7 (bone morphogenetic protein 7): (TS14, RNA in situ) PMID:7605753; (TS14, RNA in situ) PMID:15843411
- Gtf2ird1 (general transcription factor II I repeat domain-containing 1): (TS13, knock-in reporter) PMID:17239664
- Zfp157 (zinc finger protein 157): (TS13, knock-in reporter) PMID:23315963
- Tle5 (TLE family member 5, transcriptional modulator): (TS13, RNA in situ) PMID:8369224
- Galt (galactose-1-phosphate uridyl transferase): (TS13, RNA in situ) PMID:18973680
- Ppp1r14a (protein phosphatase 1, regulatory inhibitor subunit 14A): (TS13, RNA in situ) PMID:18973680
- Dvl2 (dishevelled segment polarity protein 2): (TS13, RNA in situ) PMID:8887313
- Dmgdh (dimethylglycine dehydrogenase precursor): (TS14, RNA in situ) PMID:22008794; (TS12, RNA in situ) PMID:22008794; 1 more
- Tex19.1 (testis expressed gene 19.1): (TS13, RNA in situ) PMID:22447323
- Foxa2 (forkhead box A2): (TS12, immunohistochemistry) PMID:28322735; (TS14, RNA in situ) PMID:8375339; 5 more
- Cpn1 (carboxypeptidase N, polypeptide 1): (TS13, RNA in situ) PMID:19896480
- Xlr4c (X-linked lymphocyte-regulated 4C): (TS13, RNA in situ) PMID:22008794
- Rnf128 (ring finger protein 128): (TS14, RNA in situ) PMID:12435366
- Irf6 (interferon regulatory factor 6): (TS13, RNA in situ) PMID:21362171
- Pappa (pregnancy-associated plasma protein A): (TS13, RNA in situ) PMID:14973274
- Chst15 (carbohydrate sulfotransferase 15): (TS14, RNA in situ) PMID:17051481
- Bmp2 (bone morphogenetic protein 2): (TS14, RNA in situ) PMID:7605753
- Epor (erythropoietin receptor): (TS12, immunohistochemistry)
- Dsp (desmoplakin): (TS12, RNA in situ) PMID:17576135; (TS14, RNA in situ) PMID:17576135; 1 more
- Evx1 (even-skipped homeobox 1): (TS14, RNA in situ) PMID:1349539
- Xlr5b (X-linked lymphocyte-regulated 5B): (TS13, RNA in situ) PMID:22008794
- Kdr (kinase insert domain protein receptor): (TS13, knock-in reporter) PMID:23639725
- Bicc1 (BicC family RNA binding protein 1): (TS14, RNA in situ) PMID:11231089; (TS12, RNA in situ) PMID:11231089
- Wif1 (Wnt inhibitory factor 1): (TS13, RNA in situ) PMID:22008794; (TS14, RNA in situ) PMID:22008794; 1 more
- Mafg (Maf bZIP transcription factor G): (TS14, RNA in situ) PMID:11025215
- Itga6 (integrin alpha 6): (TS13, RNA in situ) PMID:8573717
- Cdkn1a (cyclin dependent kinase inhibitor 1A): (TS13, RNA in situ) PMID:7863329
- Tmprss2 (transmembrane protease, serine 2): (TS14, RNA in situ) PMID:17576135; (TS17, RNA in situ) PMID:17576135
- Xlr5c (X-linked lymphocyte-regulated 5C): (TS13, RNA in situ) PMID:22008794
- Lypd6b (LY6/PLAUR domain containing 6B): (TS13, RNA in situ) PMID:22008794; (TS12, RNA in situ) PMID:22008794
- Plet1 (placenta expressed transcript 1): (TS14, RNA in situ) PMID:17576135
- Eem1 (extra-embryonic membrane 1): (TS14, immunohistochemistry) PMID:10822273
- Gli1 (GLI-Kruppel family member GLI1): (TS13, RNA in situ) PMID:9152005
- Xlr4b (X-linked lymphocyte-regulated 4B): (TS13, RNA in situ) PMID:22008794
- Ifitm3 (interferon induced transmembrane protein 3): (TS14, immunohistochemistry) PMID:23639725
- Hoxd11 (homeobox D11): (TS14, RNA in situ) PMID:8674109
- Arid5b (AT-rich interaction domain 5B): (TS13, RNA in situ) PMID:11404092
- Dppa3 (developmental pluripotency-associated 3): (TS12, immunohistochemistry) PMID:28322735; (TS13, immunohistochemistry) PMID:22019303; 1 more
- Vegfa (vascular endothelial growth factor A): (TS12, knock-in reporter) PMID:10433823
- Lrrtm3 (leucine rich repeat transmembrane neuronal 3): (TS18, RNA in situ) PMID:16860615
- Cobl (cordon-bleu WH2 repeat): (TS13, knock-in reporter) PMID:7586755

Further genes annotated to more specific terms (44):
- Epha2 (Eph receptor A2)
- Foxf2 (forkhead box F2)
- Hoxd13 (homeobox D13)
- Tbx1 (T-box 1)
- Phkb (phosphorylase kinase beta)
- Cdx2 (caudal type homeobox 2)
- Ifitm1 (interferon induced transmembrane protein 1)
- Sp8 (trans-acting transcription factor 8)
- Sox4 (SRY (sex determining region Y)-box 4)
- Msx1 (msh homeobox 1)
- Otx2 (orthodenticle homeobox 2)
- Hsp90aa1 (heat shock protein 90, alpha (cytosolic), class A member 1)
- Ripk4 (receptor-interacting serine-threonine kinase 4)
- Ccnd1 (cyclin D1)
- Pecam1 (platelet/endothelial cell adhesion molecule 1)
- Ccnd2 (cyclin D2)
- Zfhx3 (zinc finger homeobox 3)
- Cyp26a1 (cytochrome P450, family 26, subfamily a, polypeptide 1)
- Onecut1 (one cut domain, family member 1)
- Trp63 (transformation related protein 63)
- Ap3b2 (adaptor-related protein complex 3, beta 2 subunit)
- Sgk1 (serum/glucocorticoid regulated kinase 1)
- Prrx2 (paired related homeobox 2)
- Cxcr4 (C-X-C motif chemokine receptor 4)
- Mcc (mutated in colorectal cancers)
- Tle3 (transducin-like enhancer of split 3)
- Klf5 (Kruppel-like transcription factor 5)
- Sp5 (trans-acting transcription factor 5)
- Cdx4 (caudal type homeobox 4)
- Kit (Kit proto-oncogene receptor tyrosine kinase)
- Sox11 (SRY (sex determining region Y)-box 11)
- Pyy (peptide YY)
- Serpina5 (serine (or cysteine) peptidase inhibitor, clade A, member 5)
- Cdx1 (caudal type homeobox 1)
- Ccnd3 (cyclin D3)
- Ahnak (AHNAK nucleoprotein)
- Lama1 (laminin, alpha 1)
- Ret (ret proto-oncogene)
- Hoxb6 (homeobox B6)
- Dkk1 (dickkopf WNT signaling pathway inhibitor 1)
- Krt19 (keratin 19)
- Ddo (D-aspartate oxidase)
- Esrp1 (epithelial splicing regulatory protein 1)
- Msx2 (msh homeobox 2)
